abnormal protein distribution along RNA polymerase II-transcribed genes
Schizosaccharomyces pombe, PomBase single-locus phenotype annotations

A cell phenotype observed in the vegetative growth phase of the life cycle in which the distribution of a protein localized to chromatin along the length of genes that can be transcribed by RNA polymerase II is abnormal.

Identifier: FYPO:0006020
Synonyms: abnormal protein distribution across RNA polymerase II-transcribed genes; abnormal protein distribution along RNA polymerase II-regulated genes; abnormal protein distribution along RNA polymerase II-transcribed genes during vegetative growth; abnormal protein distribution in chromatin along RNA polymerase II-transcribed genes; abnormal protein localization to chromatin along RNA polymerase II-transcribed genes
Parent terms: is a altered spatial extent of protein localization to chromatin
Child terms with annotated genes: protein displaced from 3' end to 5' end of RNA polymerase II-transcribed genes during mitotic metaphase (1); abnormal protein distribution along RNA polymerase II-transcribed genes during mitotic metaphase (1); protein displaced from 5' end to 3' end of RNA polymerase II-transcribed genes (2)

Genes whose perturbation gives this phenotype (4):
- cdk9 (P-TEFb-associated cyclin-dependent protein kinase Cdk9): cdk9-T120G (amino_acid_mutation, Not assayed or wild type, Chromatin immunoprecipitation experiment) PMID:32496538
- dis2 (type 1 serine/threonine-protein phosphatase catalytic subunit Dis2): dis2delta (deletion, Other) PMID:29899453; dis2delta (deletion, Chromatin immunoprecipitation experiment) PMID:30282034; dis2-T316A (amino_acid_mutation, Not assayed or wild type, Other) PMID:29899453; 1 more
- htb1 (histone H2B Htb1): htb1-K119R (amino_acid_mutation, Not assayed or wild type, Chromatin immunoprecipitation experiment) PMID:32496538
- spt5 (DSIF transcription elongation factor complex subunit Spt5): spt5-degron (fusion_or_chimera, Knockdown, Chromatin immunoprecipitation experiment) PMID:28366642

Further genes annotated to more specific terms (2):
- pob3 (histone H2A-H2B chaperone, FACT complex subunit Pob3)
- tfs1 (transcription elongation factor Tfs1)
